Set: TG(18:4(6Z,9Z,12Z,15Z)/22:5(4Z,7Z,10Z,13Z,16Z)/o-18:0)
Species: Homo sapiens
Database: Harmonizome dataset HMDB Metabolites of Enzymes
Link: http://www.hmdb.ca/metabolites/HMDB55494
Set type: metabolite
Association: protein-metabolite associations by manual literature curation
Measurement: association by literature curation

Genes (34):
APOA1, APOA4, APOA5, APOB, APOC3, APOE, CD36, CEL, CES1, CETP, CPT1A, CPT1B, CPT2, DGAT1, DGAT2, LIPA, LIPC, LIPE, LIPF, LIPG, LPL, MGLL, MOGAT1, MOGAT2, MOGAT3,
MTTP, P4HB, PLB1, PNLIP, PNLIPRP1, PNLIPRP2, PNPLA3, PNPLA4, SLC27A1
